# Shprintzen syndrome

Organism: Homo sapiens
Source: DisGeNET, curated associations
Class: Disease or Syndrome

Associated genes (16):
- TBX1 (T-box transcription factor 1): score 1.00; CTD, GENOMICS_ENGLAND, ORPHANET, UNIPROT; 6 papers
- COMT (catechol-O-methyltransferase): score 0.60; CTD, ORPHANET; 1 papers
- CRKL (CRK like proto-oncogene, adaptor protein): score 0.50; CTD; 1 papers
- DGCR (DiGeorge syndrome chromosome region): score 0.40; CTD; 0 papers
- HIRA (histone cell cycle regulator): score 0.34; ORPHANET; 1 papers
- UFD1 (ubiquitin recognition factor in ER associated degradation 1): score 0.32; ORPHANET; 0 papers
- DGCR6 (DiGeorge syndrome critical region gene 6): score 0.31; CTD; 0 papers
- DGCR2 (DiGeorge syndrome critical region gene 2): score 0.31; CTD; 0 papers
- DGCR8 (DGCR8 microprocessor complex subunit): score 0.31; CTD; 0 papers
- ARVCF (ARVCF delta catenin family member): score 0.30; ORPHANET; 0 papers
- FGF8 (fibroblast growth factor 8): score 0.30; CTD; 1 papers
- GP1BB (glycoprotein Ib platelet subunit beta): score 0.30; ORPHANET; 0 papers
- RREB1 (ras responsive element binding protein 1): score 0.30; ORPHANET; 1 papers
- ESS2 (ess-2 spliceosome associated protein): score 0.30; CTD; 0 papers
- SEC24C (SEC24 homolog C, COPII component): score 0.30; ORPHANET; 1 papers
- JMJD1C (jumonji domain containing 1C): score 0.30; ORPHANET; 1 papers

UMLS: C0220704
